Relations of Homo sapiens GNPDA1 in curated interaction databases, through Pathway Commons

GNPDA1 interacts with ABLIM3 (BioGRID) [PMID 33961781]; ACCS (IntAct/BioGRID) [PMID 28514442, 33961781]; AHCY (IntAct) [PMID 28877994]; AMDHD2 (IntAct/BioGRID) [PMID 26186194, 26344197, 28514442, 33961781]; ASS1 (BioGRID) [PMID 26344197]; ATIC (BioGRID) [PMID 35831314]; BAHD1 (HPRD) [PMID 16189514]; CCDC33 (HPRD) [PMID 16189514]; CCNF (BioGRID) [PMID 36114006]; CDC34 (BioGRID) [PMID 22863883]; CFTR (IntAct) [PMID 36012204]; COPS5 (BioGRID) [PMID 31950832]; CTTN (IntAct) [PMID 28877994]; DCTPP1 (BioGRID) [PMID 22863883]; EWSR1 (IntAct/BioGRID/HPRD) [PMID 16189514]; EZR (BioGRID) [PMID 22863883]; FGD5 (BioGRID) [PMID 33762435]; FGL2 (IntAct/BioGRID) [PMID 26186194, 28514442, 33961781]; FH (BioGRID) [PMID 26344197]; GNPDA2 (IntAct/BioGRID) [PMID 22863883, 26186194, 28514442, 33961781]; HNRNPK (HPRD) [PMID 16189514]; IPO9 (BioGRID) [PMID 22863883]; KHDRBS1 (HPRD) [PMID 10749975]; KHDRBS2 (HPRD) [PMID 16189514]; LACTB (BioGRID) [PMID 33961781].
GNPDA1 interacts with LNX1 (HPRD) [PMID 16189514]; LRRK2 (BioGRID) [PMID 31046837]; MAGEA11 (IntAct/BioGRID) [PMID 25416956]; MCC (IntAct) [PMID 17353931]; MED20 (IntAct/BioGRID) [PMID 25281560]; MOV10 (BioGRID) [PMID 22658674]; NAPA (IntAct) [PMID 28877994]; NAPG (IntAct) [PMID 28877994]; NSF (BioGRID) [PMID 33961781]; NT5C2 (BioGRID) [PMID 22863883]; NUBP1 (BioGRID) [PMID 22863883]; NUBP2 (BioGRID) [PMID 22863883]; NUDT18 (HPRD) [PMID 16189514]; NXF1 (BioGRID) [PMID 22658674]; OGFOD1 (BioGRID) [PMID 22863883]; PABPC1 (BioGRID) [PMID 22863883]; PCNA (BioGRID) [PMID 22863883]; PHGDH (IntAct) [PMID 28877994]; PIR (BioGRID) [PMID 26344197]; PLEKHA4 (BioGRID) [PMID 31091453]; PLEKHA7 (IntAct) [PMID 28877994]; PNP (BioGRID) [PMID 35831314]; PPIC (BioGRID) [PMID 33961781]; PRMT1 (HPRD) [PMID 12529443]; PRTFDC1 (IntAct/BioGRID) [PMID 25416956].
GNPDA1 interacts with PSMD9 (BioGRID) [PMID 22863883]; PSMF1 (HPRD) [PMID 16189514]; RAD23A (BioGRID) [PMID 22863883]; RBM7 (HPRD) [PMID 16189514]; RBMX (HPRD) [PMID 16189514]; RBMY1A1 (HPRD) [PMID 10749975]; RBMY1C (HPRD) [PMID 10749975]; RPN1 (IntAct) [PMID 28877994]; RPRD1B (IntAct) [PMID 28877994]; RPSA (IntAct) [PMID 28877994]; RRBP1 (IntAct) [PMID 28877994]; RSPRY1 (IntAct) [PMID 28877994]; SAFB (IntAct) [PMID 28877994]; SDC4 (IntAct) [PMID 28877994]; SEC13 (IntAct) [PMID 28877994]; SEC23A (IntAct) [PMID 28877994]; SEC23B (IntAct) [PMID 28877994]; SEC24C (IntAct) [PMID 28877994]; SEC31A (IntAct/BioGRID) [PMID 28514442, 33961781]; SEH1L (IntAct) [PMID 28877994]; SEMA7A (IntAct) [PMID 28877994]; SEPHS1 (IntAct) [PMID 28877994]; SEPTIN2 (IntAct) [PMID 28877994]; SEPTIN7 (IntAct) [PMID 28877994]; SERPINH1 (IntAct) [PMID 28877994].
GNPDA1 interacts with SET (IntAct) [PMID 28877994]; SETD1A (IntAct) [PMID 28877994]; SF1 (IntAct) [PMID 28877994]; SFPQ (IntAct) [PMID 28877994]; SGF29 (IntAct) [PMID 28877994]; SGSM2 (HPRD) [PMID 16169070]; SGTA (IntAct) [PMID 28877994]; SH3GL1 (IntAct) [PMID 28877994]; SH3KBP1 (IntAct) [PMID 28877994]; SHKBP1 (IntAct) [PMID 28877994]; SIAH1 (HPRD) [PMID 15163637]; SIPA1L3 (IntAct) [PMID 28877994]; SLBP (IntAct) [PMID 28877994]; SMAD4 (BioGRID) [PMID 31932471]; SMN1 (IntAct) [PMID 28877994]; SMN2 (IntAct) [PMID 28877994]; SMTN (IntAct) [PMID 28877994]; SNCA (BioGRID) [PMID 36634849]; SNRNP70 (IntAct) [PMID 28877994]; SNW1 (IntAct) [PMID 28877994]; SNX9 (IntAct) [PMID 28877994]; SORBS1 (IntAct) [PMID 28877994]; SORBS2 (IntAct) [PMID 28877994]; SPINT1 (IntAct) [PMID 28877994]; SPTAN1 (IntAct) [PMID 28877994].
GNPDA1 interacts with SPTBN1 (IntAct) [PMID 28877994]; SQSTM1 (IntAct) [PMID 28877994]; SRC (IntAct) [PMID 28877994]; SRRM2 (IntAct) [PMID 28877994]; SRRT (IntAct) [PMID 28877994]; SRSF9 (HPRD) [PMID 11118435]; SSR1 (IntAct) [PMID 28877994]; STK11 (IntAct/BioGRID) [PMID 25640309]; STOML2 (IntAct) [PMID 28877994]; STON2 (IntAct) [PMID 28877994]; TANGO2 (BioGRID) [PMID 26344197]; TBCE (BioGRID) [PMID 22863883]; TPMT (BioGRID) [PMID 35831314]; TRIM67 (BioGRID) [PMID 36215168]; TRNT1 (BioGRID) [PMID 22863883]; UBA6 (BioGRID) [PMID 22863883]; UBE2R2 (BioGRID) [PMID 22863883]; UBQLN1 (BioGRID) [PMID 22863883]; UMPS (BioGRID) [PMID 26344197]; USP5 (BioGRID) [PMID 22863883]; VAMP8 (BioGRID) [PMID 35271311]; WARS1 (BioGRID) [PMID 22863883]; XPNPEP1 (BioGRID) [PMID 22863883]; YTHDC1 (HPRD) [PMID 11118435]; ZNF408 (HPRD) [PMID 16189514].
GNPDA1 interacts with ZRANB1 (BioGRID) [PMID 35944360].